somatostatin receptor activity
Gallus gallus, Gene Ontology annotations

Combining with somatostatin to initiate a change in cell activity. Somatostatin is a peptide hormone that regulates the endocrine system by signaling via G protein-coupled somatostatin receptors. Somatostatin has two active forms produced by proteolytic cleavage: a 14 amino acid peptide (SST-14) and a 28 amino acid peptide (SST-28).

Identifier: GO:0004994
Synonyms: GHIH receptor activity; growth hormone-inhibiting hormone receptor activity; somatotrophin release inhibiting factor receptor activity; SRIF receptor activity; SST receptor activity
Parent terms: is a neuropeptide receptor activity
Aspect: molecular function
Evidence codes: IBA biological aspect of ancestor; IEA electronic annotation

Genes annotated directly (1):
- SSTR5 (somatostatin receptor 5): enables, IEA; IBA

Genes annotated directly: enables, IEA (4):
SSTR4, SSTR1, SSTR2, SSTR3
